GO term: very-low-density lipoprotein particle binding
Species: Sus scrofa
Database: Gene Ontology annotations
Description: Binding to a very-low-density lipoprotein particle, a triglyceride-rich lipoprotein particle that is typically composed of APOB100, APOE and APOCs and has a density of about 1.006 g/ml and a diameter of between 20-80 nm.
Identifier: GO:0034189
Synonyms: very-low-density lipoprotein binding; VLDL binding
Parent terms: is a protein binding; is a lipoprotein particle binding
Aspect: molecular function
Evidence codes: IEA electronic annotation

Genes annotated directly (3):
- PCSK9 (proprotein convertase subtilisin/kexin type 9): enables, IEA
- TREM2 (triggering receptor expressed on myeloid cells 2): enables, IEA
- VLDLR (very low density lipoprotein receptor): enables, IEA
